hyposulfatemia with skeletal dysplasia
Mus musculus, Alliance of Genome Resources disease annotations

An inherited metabolic disorder characterized by reduced plasma sulfate levels, increased urinary sulfate excretion, and skeletal dysplasia, including proportionate short stature, epiphyseal abnormalities and metaphyseal flaring, and vertebral irregularities with kyphosis, lordosis, or scoliosis that has material basis in homozygous or compound heterozygous mutation in the SLC13A gene on chromosome 7q31.

Identifier: DOID:0070795
Synonyms: HSSD
Parent terms: is a autosomal recessive disease; is a spondyloepimetaphyseal dysplasia; is a inherited metabolic disorder
Evidence codes: IEA electronic annotation

Associated genes (1):
- Slc13a1 (solute carrier family 13 (sodium/sulfate symporters), member 1): implicated via orthology, IEA based on SLC13A1 (Hsa)
